Organism: Mus musculus
Source: Gene Ontology annotations
Aspect: biological process
Evidence codes: IDA direct assay; IMP mutant phenotype

Genes annotated directly (3):
- Il2ra (interleukin 2 receptor, alpha chain): acts upstream of or within, IMP (regulates T cell homeostatic proliferation) PMID:16227984
- Il2 (interleukin 2): acts upstream of or within, IMP (regulates T cell homeostatic proliferation) PMID:16227984
- Lmo1 (LIM domain only 1): acts upstream of or within, IDA PMID:1508213

Further genes annotated to more specific terms (1):
- Cd24a (CD24a antigen)

GO term: regulation of T cell homeostatic proliferation
Any process that modulates the frequency, rate or extent of resting T cell proliferation.
Identifier: GO:0046013
Synonyms: regulation of resting T cell proliferation; regulation of T lymphocyte homeostatic proliferation; regulation of T-cell homeostatic proliferation; regulation of T-lymphocyte homeostatic proliferation
Parent terms: is a regulation of T cell proliferation
Regulates: regulates T cell homeostatic proliferation
Child terms with annotated genes: positive regulation of T cell homeostatic proliferation (1); negative regulation of T cell homeostatic proliferation (1)
